Compounds and their targets, Probes & Drugs
Organism: Homo sapiens
Each line gives the genes, then the name.

CYP3A4 (biochemical pActivity 5.47); SCN9A (biochemical pActivity 6.82; cellular pActivity 6.82) -> PD189071
CYP3A4 (biochemical pActivity 5.48); BRAF (cellular pActivity 7.38) -> PD084167
CYP3A4 (biochemical pActivity 5.5); ALDH1A1 (biochemical pActivity 4.95); AURKB (biochemical pActivity 4.37) -> Gardenin A
CYP3A4 (biochemical pActivity 5.5); MAPT (biochemical pActivity 7.15); CYP1A2 (cellular pActivity 5.0) -> SAFROLE
CYP3A4 (biochemical pActivity 5.52); PAK4 (biochemical pActivity 7.6); CYP2C9 (biochemical pActivity 4.67) -> PD134681
CYP3A4 (biochemical pActivity 5.54); PLK1 (biochemical pActivity 8.1) -> PD083038
CYP3A4 (biochemical pActivity 5.55); CYP2C19 (biochemical pActivity 5.2); CYP2C9 (biochemical pActivity 5.0) -> PD231435
CYP3A4 (biochemical pActivity 5.55); CYP2C9 (biochemical pActivity 6.07); SCN9A (biochemical pActivity 8.0; cellular pActivity 6.71) -> PD191911
CYP3A4 (biochemical pActivity 5.55); POLB (biochemical pActivity 4.05) -> WAY-634431
CYP3A4 (biochemical pActivity 5.55); RORC (biochemical pActivity 4.55); CYP2C19 (biochemical pActivity 5.8) -> PD230719
CYP3A4 (biochemical pActivity 5.56); CYP51 (biochemical pActivity 6.38; cellular pActivity 6.0) -> TRIADIMEFON
CYP3A4 (biochemical pActivity 5.57) -> CETHROMYCIN
CYP3A4 (biochemical pActivity 5.57); FGFR4 (covalent; biochemical pActivity 8.14; cellular pActivity 8.48) -> PD235231
CYP3A4 (biochemical pActivity 5.58); NAMPT (biochemical pActivity 7.31) -> PD080678
CYP3A4 (biochemical pActivity 5.6); ALDH1A1 (biochemical pActivity 4.8) -> PD229647
CYP3A4 (biochemical pActivity 5.6); MTOR (cellular pActivity 7.75) -> PD084426
CYP3A4 (biochemical pActivity 5.61); SCN9A (biochemical pActivity 6.61; cellular pActivity 6.61) -> PD189613
CYP3A4 (biochemical pActivity 5.62); SCN9A (biochemical pActivity 6.66; cellular pActivity 6.66) -> PD189051
CYP3A4 (biochemical pActivity 5.66); CYP2C9 (biochemical pActivity 5.77); SCN9A (biochemical pActivity 8.3; cellular pActivity 8.35) -> PD191872
CYP3A4 (biochemical pActivity 5.68); CYP2C9 (biochemical pActivity 6.4); PLK1 (biochemical pActivity 8.7) -> PD083480
CYP3A4 (biochemical pActivity 5.68); PLK1 (biochemical pActivity 9.0) -> PD084535
CYP3A4 (biochemical pActivity 5.7) -> ISOKOBUSONE
CYP3A4 (biochemical pActivity 5.7); HCRTR1 (cellular pActivity 6.1); HCRTR2 (cellular pActivity 8.8) -> PD119681
CYP3A4 (biochemical pActivity 5.7); SCN10A (biochemical pActivity 6.53; cellular pActivity 6.53); SCN9A (biochemical pActivity 6.99; cellular pActivity 6.99) -> PD189065
CYP3A4 (biochemical pActivity 5.72); ESRRA (covalent; biochemical pActivity 7.17; cellular pActivity 6.16) -> PD139803
CYP3A4 (biochemical pActivity 5.72); HSP90AA1 (biochemical pActivity 8.15); HSP90AB1 (cellular pActivity 6.92) -> PF-04942487
CYP3A4 (biochemical pActivity 5.72); SCN10A (biochemical pActivity 5.75; cellular pActivity 5.75); SCN9A (biochemical pActivity 6.58; cellular pActivity 6.58) -> PD189039
CYP3A4 (biochemical pActivity 5.74); CYP2D6 (biochemical pActivity 5.85); FAAH (covalent) -> PD139760
CYP3A4 (biochemical pActivity 5.8) -> TIAMULIN
CYP3A4 (biochemical pActivity 5.8); MAPK14 (biochemical pActivity 9.22) -> PD080785
CYP3A4 (biochemical pActivity 5.82) -> PD061810
CYP3A4 (biochemical pActivity 5.82); TTK (biochemical pActivity 7.8) -> PD084551
CYP3A4 (biochemical pActivity 5.94); CYP2D6 (biochemical pActivity 4.76) -> DIHYDROCUBEBIN
CYP3A4 (biochemical pActivity 5.96) -> (-)-thujaplicatintrimethyl ether
CYP3A4 (biochemical pActivity 5.96); IGF1R (biochemical pActivity 7.21) -> PD119505
CYP3A4 (biochemical pActivity 6.0) -> DIETHOXYFLOURESCEIN
CYP3A4 (biochemical pActivity 6.0) -> PD229186
CYP3A4 (biochemical pActivity 6.0); CYP2C9 (biochemical pActivity 5.85); SLC16A1 (biochemical pActivity 9.1; cellular pActivity 8.35) -> PD083498
CYP3A4 (biochemical pActivity 6.0); GPR142 (agonist; biochemical pActivity 7.66; cellular pActivity 7.66) -> compound 33 [Toda et al., 2013]
CYP3A4 (biochemical pActivity 6.0); KCNH2 (cellular pActivity 4.98) -> RAVUCONAZOLE
